autoimmune myocarditis
Saccharomyces cerevisiae S288C, Alliance of Genome Resources disease annotations

An autoimmune disease of cardiovascular system that is characterized by inflammation of the heart muscle.

Identifier: DOID:0080767
Parent terms: is a autoimmune disease of cardiovascular system; is a myocarditis
Evidence codes: IEA electronic annotation

Associated genes (7):
- ABF2 (DNA-binding protein ABF2): marker via orthology, IEA based on Hmgb1 (Rno)
- HST1 (histone deacetylase HST1): marker via orthology, IEA based on Sirt1 (Rno)
- KAR2 (Hsp70 family ATPase KAR2): marker via orthology, IEA based on Hspa5 (Rno)
- MYO1 (myosin 1): implicated via orthology, IEA based on MYH6 (Hsa)
- RPS6A (40S ribosomal protein eS6 RPS6A): implicated via orthology, IEA based on Rps6 (Rno)
- RPS6B (40S ribosomal protein eS6 RPS6B): implicated via orthology, IEA based on Rps6 (Rno)
- SIR2 (NAD-dependent histone deacetylase SIR2): marker via orthology, IEA based on Sirt1 (Rno)
